# CFHR5

Organism: Homo sapiens
Source: Harmonizome dataset Pathway Commons Protein-Protein Interactions
Set type: interacting protein
Association: protein-protein associations from low-throughput or high-throughput protein-protein interaction data
Measurement: association by data aggregation

complement factor H-related 5. This gene is a member of a small complement factor H (CFH) gene cluster on chromosome 1. Each member of this gene family contains multiple short consensus repeats (SCRs) typical of regulators of complement activation. The protein encoded by this gene has nine SCRs with the first two repeats having heparin binding properties, a region within repeats 5-7 having heparin binding and C reactive protein binding properties, and the C-terminal repeats being similar to a complement component 3 b (C3b) binding domain. This protein co-localizes with C3, binds C3b in a dose-dependent manner, and is recruited to tissues damaged by C-reactive protein. Allelic variations in this gene have been associated, but not causally linked, with two different forms of kidney disease: membranoproliferative glomerulonephritis type II (MPGNII) and hemolytic uraemic syndrome (HUS). [provided by RefSeq, Jan 2010] (NCBI Entrez Gene Database, 81494)

Genes (1):
- C3 (complement C3)

Link: http://www.ncbi.nlm.nih.gov/gene/81494
